Organism: Homo sapiens
Source: Alliance of Genome Resources disease annotations
Evidence codes: IAGP association of genotype and phenotype

Associated genes (1):
- ISG15 (ISG15 ubiquitin like modifier): implicated, IAGP

Disease: immunodeficiency 38
A primary immunodeficiency disease characterized by development of severe clinical disease upon infection with weakly virulent mycobacteria and intracranial calcification that has material basis in homozygous or compound heterozygous mutation in the ISG15 gene on chromosome 1p36.33.
Identifier: DOID:0111934
Synonyms: autosomal recessive ISG15 deficiency; IMD38; immunodeficiency 38, mycobacteriosis, autosomal recessive; immunodeficiency 38 with basal ganglia calcification; Mendelian susceptibility to mycobacterial diseases due to complete ISG15 deficiency
Parent terms: is a autosomal recessive disease; is a basal ganglia calcification; is a primary immunodeficiency disease; is a Nontuberculous Mycobacterium Infections
